GO term: fumarate transport
Species: Homo sapiens
Database: Gene Ontology annotations
Description: The directed movement of fumarate into, out of or within a cell, or between cells, by means of some agent such as a transporter or pore.
Identifier: GO:0015741
Parent terms: is a C4-dicarboxylate transport
Aspect: biological process
Evidence codes: IBA biological aspect of ancestor; IDA direct assay; IEA electronic annotation

Genes annotated directly (2):
- SLC13A2 (solute carrier family 13 member 2): involved in, IDA PMID:10894787; IBA; IEA
- SLC13A5 (solute carrier family 13 member 5): involved in, IDA PMID:26324167; IBA; IEA
